# HDX (highly divergent homeobox)

Organism: Homo sapiens
Source: ChEA3 tissue library, skin
Content: genes co-expressed with the factor in samples of this tissue

Co-expressed genes (300):
NDUFA5P6, SEPTIN7P1, RP11-63K6.1, ZNF619P1, MRPS18C, RP11-219G17.6, RP11-196I18.3, SPDYE20P, AADACL4, DFFB, ARSK, SLC2A11, PWP1, CTC-224D3.1, RP4-657E11.10, FCRL2, ELAC1, RP11-129B9.1, MTCO1P6, AC008171.1, MTCO1P15, TIPIN, PSMD10P2, FAM209A, RPS8P3,
AC013470.8, TP53TG3, AC006994.1, STRADA, RP4-604A21.1, RP13-130D24.1, Z97634.3, RP11-510I6.3, SOCS5P3, SLC25A51P3, MTCO2P22, IARS2P1, RP11-192M23.1, ZNF277, OR1AB1P, ZFP2, INKA2, TOX4P1, LDHBP1, GNB5, MTND3P25, SCOCP1, RP11-229P13.2, NKIRAS1, AC016712.1,
MRPS31P2, MTCO1P53, ZNF839, DIS3L, PRXL2C, SLC19A4P, GPR26, VDAC1P4, CLDN18, NOAZFP, AC098614.1, IFITM9P, GTF2H2B, IL10, CYP4F62P, PIAS3, RPL26L1, ZC3HC1, KCTD19, FAM9B, FAM229B, CELP, B3GNT6, ST7L, RP11-820K3.3,
RPL29P33, FAUP2, XKR5, RP11-1110J8.1, ERVFRD-1, MTCYBP19, SLC25A15, HMGB3P20, RP11-586D5.3, RPS26P3, AMD1P4, C1QTNF4, USP29, DAP3P2, RIBC1, POLHP1, MYH15, PHF11, EHD3, EEF1A1P31, CTC-543D15.1, ABCA17P, NACAP7, CNOT6LP1, BNIP3P28,
MTND4P6, LYL1, CIROZ, EEF1A1P2, AC111200.2, RMND1, ITGA2B, RP11-74M13.4, SMIM30, RP11-576C12.1, RPS10P27, DNAJC8, SLC16A4, RP11-333E13.4, RAPSN, RPL12P41, RP11-420J11.1, HBS1L, RP11-449L13.2, RP11-64K7.1, RP11-589M4.4, QRSL1, ENO1P4, AC019109.1, PRELID3A,
SMUG1, SLC25A32, CTD-2320J21.1, EIF3EP2, AC006014.7, FMO9P, CDHR4, CFAP97D1, RHCE, RIN2, RP11-345J13.1, MED15P9, HMGB1P39, AC092933.4, AC010886.2, SPDYE14, APOC1P1, MIMS1, TLL2, RP11-64K12.1, DEMA1, PA2G4P2, NLRP12, BORCS7-ASMT, AC013262.1,
MT2P1, RSPH10B2, AC079248.1, TATDN3, RP11-90E9.1, CDH17, PDE6B, APOBEC3D, NCR1, RP11-791G16.2, EEF1A1P25, CTC-281F24.3, LRRD1, RP11-529J17.3, HSPA8P18, CTTN, CTB-167G5.6, EMC3-AS1, GP2, STRN3, TMEM169, KCP, TNFRSF17, KCTD9P2, RP11-846F4.6,
RAB11FIP2, RP5-1063M23.3, RPL5P26, AL360294.1, MCOLN2, AMD1P2, NRM, RP11-640M9.4, RPL7P33, CH17-125A10.1, CABP4, MYT1L, RP11-74B21.1, ARSG, RAB13, GLRB, KRT18P26, SLC23A3, ZNF90P3, RHBG, RPL5P3, RP11-85L21.5, SHC1P2, RP11-234B24.6, NPB,
RPL7P24, XXBAC-BPGBPG24O18.1, TSTD3P, ATAD3C, EIF5AL1, RP11-310N16.1, FRG2C, THYN1, RP4-612B15.2, MARCKSL1P2, SEC31A, OR8S1, ARL17B, CEACAM22P, RP11-113A11.1, CATIP, ZNF969P, RP11-433P17.1, RPS16P9, KCNK3, RPS7P4, GOLGA8M, OTUD6A, POLN, PSAT1P1,
SULT2A1, DPH6, SLC25A21, KAT6B, RP11-641C17.2, MSANTD1, DPYSL2, SIAH3, RP1-72A23.3, RP11-321A17.3, CCDC158, RP11-674E16.1, DKK1, RPS18P12, RP11-175I17.6, CTD-2026G22.1, DUX4L27, CNBD2, RP5-994D16.12, RPL18P11, AC006509.7, CD300LD, RP11-849F2.10, STAT2, TFF2,
MINAR2, TEKT2, S100A11P1, RP5-984P4.1, RP11-365O16.1, NOS2P3, LILRA2, RAD52, RP11-434D12.1, RP11-451H23.1, ACBD6, TMEM105, MAGI2, STMND1, TMED4, TIMM9P2, PACRG, PSPN, EDA2R, TWSG1, BROX, TSC1, FTH1P16, RP11-62H7.3, SLC38A4,
NBPF20, NDUFA6, TMEM263, ACAT2, HAMP, PIGB, TMEM209, RP11-293I14.2, EEF1A1P38, IPO4, TAF9, SLC7A9, SLC36A2, C16orf95, AC022210.2, ACTG1P9, MORN2, COXFA4P2, CCT6P2, RP11-346I3.2, LRRC49, RP11-574K11.27, EEF1A1P1, EEF1A1P8, RP11-362F19.2
